Disease: Fahr's syndrome (disorder)
Species: Homo sapiens
Database: DisGeNET, all sources
UMLS: C0393590
Class: Disease or Syndrome

Score 0.3 or more (5):
SLC20A2, PDGFRB, PDGFB, XPR1, MYORG

Score below 0.1, mostly text-mined (5):
SLC20A2, MIA2, HPT, PTH, RALGAPA1
